# Sox10 (SRY (sex determining region Y)-box 10)

Organism: Mus musculus
Source: ChIP-Atlas target genes
Method: ChIP-seq peaks within 1 kb of the transcription start site, averaged over public experiments; at most 1,000 genes are listed

Genes ranked by mean peak score (1000):
Oasl1, Myh14, Hr, Arhgef19, Limch1, Cxxc5, Agk, Sorbs3, Mtmr2, Rtkn, Ca6, Htra2, Gm13290, Gm13289, Gm13285, Dct, Dpy19l4, Ap1g1, Tinagl1, Grk5, Nsfl1c, Hjurp, A730008H23Rik, Zfp24, Dglucy,
Asmt, Rps29, Mtf2, Cltc, Ppdpf, Nudcd3, Mrps33, Bod1l, Tfap2a, Sde2, Snrnp27, Celf2, Ncbp2, Adnp, Ncbp2as2, Bzw1, Crebzf, Rab33b, Mtg1, Gramd1b, Mterf1a, Ptpn21, Gm13287, Mbnl2, Met,
Cpsf1, Gm13279, Gm13278, Dguok, Dus1l, Zbtb40, Nmnat1, Lzic, Gm13288, Tatdn3, Nsl1, Mrpl39, Garin1b, Nfatc2, Ssbp1, Nacc2, Gm13275, Stx16, Mrps10, Rin2, Srp19, Rps3a1, Suds3, Raf1, Pemt,
Rbsn, Opa1, Mrpl44, Awat2, Sfi1, Mfsd8, Cep120, Cenpu, Tnpo3, Gm829, Nvl, U2surp, Amdhd2, Hilpda, Gins4, Cipc, Alx1, Rmnd1, Isy1, Gm13276, Dcph1, Cops7a, Slc33a1, Mterf1b, Kdm5a,
Vmn2r4, Tomm6, Them4, Mrpl53, Armc8, Rpl21, Tmem68, Tgs1, Sspn, Larp4, Atf4, Tmem101, Slc39a13, Sdhaf3, Pcbp2, Mcm7, Ap4m1, Smim8, Sars2, Mrps12, Cnot10, C2cd5, Esyt2, Gm13272, Cd38,
Gas7, Rlf, Kmt2d, Khdrbs1, Mapk14, H2bc6, H1f4, Ttc4, Sf3a3, Zbtb45, Rgl2, Rcc2, Arl8b, Adck2, Mrps18c, Helq, Utp3, Rps20, Cacybp, H3c6, Zcwpw2, Azi2, Pradc1, Cct7, Tcte3,
Dynlt2a2, Dynlt2a3, Ermard, Uchl5, Ro60, Rdh14, H1f2, Raver1, Psmc3, Pih1d2, Nkapd1, Dcp1a, Gpr19, Abr, Rbl1, Zfp119b, Hexim2, Stox2, Fzd1, Erlin2, Cox7a2, Ddit3, Ist1, Szrd1, Stat1,
Tbc1d4, Rsad1, Cops8, T2, Taf9, Rad17, H4c3, Ak6, Zfp119a, Wdr25, Wars1, Tyw5, Trip4, Rbm39, Maip1, Sem1, Wdr75, Ccnt1, Phb2, Emg1, Eef1akmt2, Taco1, Rcor1, Cfap298, Ppil3,
Nif3l1, Chadl, Ap5s1, Ano6, Zfp560, Mrpl21, Inpp5e, Ighmbp2, Gpatch8, G2e3, Ccdc91, Angel2, Snx17, Eif2b4, Srp68, Ptdss1, Mterf3, Rgmb, Exoc2, Diaph1, Rad54l2, Nudt1, Tmem39b, Mideas, Mettl1,
Eef1akmt3, Atp5mc2, Tmem242, H3c15, H3c14, H2ac19, H2ac18, C87436, Thumpd3, Spg11, Insr, Gar1, Inpp1, H3c13, H2bc18, Exd1, Chp1, Setd5, Rwdd1, Pole4, Brd2, Ccdc126, Zfp959, Ctbp2, Taf6,
Ndufb7, Cnpy4, Btbd8, Rps15, Pdap1, Myl12a, Ermardl1, Bud31, Rnps1, Pex3, Adat2, Trim41, Prkag1, Lbh, Bms1, Dennd6b, Coq9, Ciapin1, Wbp11, BC049715, 1600014C10Rik, R3hcc1, Urgcp, Txndc9, Psmd12,
Eif5b, Ubr4, Tmem39a, Magohb, Aga, Lars2, Mettl25, H4c11, Ccdc59, Polr2j, Mrpl12, Glrx5, Eif4a1, Ddx5, Crbn, Cep95, Akt3, Snrpb, Rnf8, Rmi1, Hnrnpk, Esco1, Atp7a, Zfp335, Fubp3,
Endov, Shoc2, Gtse1, Bbip1, Sox5, Psmg1, Calm3, Tyw3, Slc25a32, Ppp4r3b, Dcaf13, Cryz, Creld2, Alg12, Nagk, Ccdc57, Pold3, Mageb3, Ctdspl2, Aurkaip1, Atf7, Nup54, Inpp5k, Pfn4, Chmp3,
H3c7, Fos, Ybey, Twnk, Srrt, Mrpl43, Mcm3ap, Zfp62, Rab32, Oga, Magi1, Tpra1, Setd1a, Polr2a, Zfp212, Ttc32, Mtbp, Mrpl13, Hbp1, Zfp433, Tbc1d7, Slc25a13, Gm32687, Zfp428, Rad1,
Pcyt1a, Efcab14, Brix1, Zdhhc6, Vti1a, Uspl1, Tma16, Ctnna3, Zfp775, Ube2q1, Septin7, Nme1, Champ1, Zfp41, Cp, Stmp1, Zfp148, Smndc1, Mrpl30, Mitd1, Slc6a6, Rfc4, Atg101, Zranb2, Sigmar1,
Hnrnpul1, Eps8, Ddx47, Slbp, Mreg, Mettl14, Zc3h6, Hdhd5, Rock1, Slc36a1, Gosr1, Ezh2, Eif1ad, Dcaf10, Birc2, Banf1, Ube2z, Tmco1, Atg5, Mtss2, Adrm1, Srsf1, Psmd3, Ccdc107, Atxn2l,
Api5, Alkbh3, Bbs2, Sumf1, Dhx8, Ddx1, Agfg1, Rpn2, Pigq, Mroh8, Pip4p1, Hnrnpf, Vps26c, Ube2j2, Tram1, Kif23, BC005537, Vdac2, Serbp1, Fig4, Ak9, Mrpl20, Cd63, Azin1, Tsfm,
Rps27l, Rpl26, Rpl23, Fam8a1, Vps18, Skp1, Nelfb, Ncbp3, Gm13283, Gjb1, Epg5, Antxr1, Ahcyl1, Yif1b, Vti1b, Rnf185, Per2, Mtmr9, Med23, Acss2, Vps29, Tnfaip3, Sec13, Rad9b, Gmfb,
Atad2b, Slc5a6, Rbm19, Heatr6, Atraid, Ermardl2, Ssna1, Pstk, Mrgpre, Ipo13, Anapc2, Ints10, H2bc12, H2ac12, Wdr36, Slx9, Dusp11, Dnlz, Clpb, Paqr6, Mrpl58, Mthfd2, Laptm4a, H2ax, Gtf2i,
Nfat5, Ifnz, Gfm1, Dnajc7, Bdh1, Abhd18, Zbtb21, Trmt10c, Polg, Fam149b, Ecd, Noc3l, Kctd5, Fbxw7, Tom1l1, Wdr45b, Tmem185b, Nuf2, Lrriq3, Fpgt, Arid1a, Ago2, Abcc5, Zfp398, Tsc1,
Proser1, Nhlrc3, Cpped1, Zyx, Tm9sf1, Tgoln2, Tgoln1, Mrpl1, Dgat1, Atxn7l2, Vps13b, Mdm2, Gipc1, Fem1b, Fbxo7, Dnajb6, Ddost, Atg16l1, Zmym6, Top3b, Cobll1, Zfp820, Thrap3, Recql4, Lrrc14,
Fam133b, Tmem237, Septin9, Ipo7, Aspm, Lamtor5, Gtf2h3, Eif2b1, Atad2, Tmem43, Chchd4, Brpf1, Cks2, Sh3gl1, Rps19bp1, Phactr1, Mrps2, Sphk2, Rpl18, Nt5c3, Gnb2, Fam90a1b, Csnk1d, Apoo, Polr3e,
Lrpprc, Klf15, Map7d1, Eif4a3, Zhx1, Uba2, Stk38l, Mphosph10, Mcee, Eif3g, Atp6v1g1, Commd8, Zfp74, Txnip, Sgms1, Zc3hav1, Vps51, Ube2f, Txn2, Eif4e2, Cep295, Arl15, Dnajc9, Caprin2, Mien1,
Irak2, Dffb, Cep104, Serpinh1, Nop14, Kdm1a, H3f3b, Grk4, Drc8, Pten, Mettl9, Kif5b, Cycs, Tmem248, Ppp1r10, Mrps18b, Rmnd5a, Nup62, Nectin3, Kirrel1, Il4i1b, Eif3e, Commd1, Calm2, Atf5,
AW549877, Zfp809, Zfp607b, Washc1, Prkdc, Naf1, Mcm4, Gemin7, Zfp386, Yeats4, Uvssa, Usp32, Timcc, Mettl23, Atp11a, Atg7, Zc3h18, Rabggta, Pole2, Paqr4, Nufip1, Nt5c3b, Klhl10, Gpalpp1, C1d,
Snrpa1, Rhpn1, Nsun5, Gadd45b, Faf1, Cyb5r4, Arnt, Tob2, Slc9a1, Plin3, Ndufb1, Lama4, Cpsf2, Commd10, Vhl, Smad7, Man2b2, Gtf2a2, Fancd2, Emc3, Dnajc16, Thumpd2, Smg7, Pcca, Nfx1,
Nfkbia, Ift46, Slc35b4, Mt1, Map2k1, 5730455P16Rik, Slc39a9, Rpl7a, Rpl27, Psmg3, Pmf1, Med22, H4c17, Erh, Arhgef1, Vps72, Spring1, Snx1, Rnft2, Psmd6, Gga2, Denr, Afg1l, Zbtb17, Tomt,
Supt5, Srxn1, Rragc, Lamtor1, Dynlt1b, B9d1, Anxa6, Zfp511, Zfp282, Tubgcp2, Rbbp5, Eif4e, Tln1, Sfr1, Rap2a, Ndufa10, Faf2, Creb3, Ciao3, Wdr91, Tmem209, Tab1, Ssmem1, Entpd2, Sirt6,
Nol7, Noct, Klhdc2, Dera, Bloc1s1, Ankrd24, Usp47, Slc39a7, Rxrb, Rps19, Nup153, Ufl1, Rpl34-ps1, Rpl34, Prdm4, Malsu1, Wtap, Wac, Rab5a, Flcn, Dync1li2, Cse1l, Asf1a, Tfrc, Sys1,
Rwdd2b, Obi1, Mapk7, Itgb3bp, Hsd17b12, Filip1, Efcab7, Cxxc4, Coq7, Commd2, Ccno, C1qbp, Zfp995, Tmem179b, Tef, Srebf1, Sf3b3, Rab23, Mrpl54, Lrrc8a, Hint3, Cog4, Cdiptos, Cdipt, Txnl4b,
Srek1ip1, Speg, Snrpd1, Mphosph9, Morc2a, Dhx38, Cwc27, Cbx1, Mtrfr, Txnl1, Lyset, Tgfbr1, Nhlrc1, Ndel1, Moap1, Manea, Cmss1, Xtbd1, Bloc1s6, Zfp672, Zc3h15, Osbpl3, Mtres1, Hibch, Hibadh,
Gemin5, Ep400, Cdk5rap1, Alcam, Socs1, Sema4c, Ptcd2, Mrps27, Impdh2, Hmces, Dscc1, Skic8, Wdr4, Ube2v1, Trmt61a, Tle3, Tinf2, Synm, Polr3b, Pcid2, Mitf, Ier3, H1f3, Mettl13, Drd1,
Cul4a, Vgll4, Rab31, Ppm1l, Naca, Mettl8, H3c3, Dcaf17, Cct8, Yipf2, Timm29, Stk4, Ralb, Frmd6, Fam227b, Dtwd1, Aatf, Zfp748, Uggt1, Trmt6, Snrpb2, Smim15, Rnf6, Pcolce2, Nrp2,
Mrto4, Mcm8, Emc1, Bloc1s5, Snrpg, Rpl29, Mob3b, Grcc10, Camta1, Whr1, Rbck1, Mapk1ip1l, Fbxo33, Edc4, Dxo, Dtd1, Creb3l2, Alg1, Ulk3, Tnrc18, Tcf4, Safb2, Safb, Nfkbiz, Mrpl17,
Med21, Immt, Hspa9, Dpp8, Zbtb26, Sos1, Rbm38, Rabgap1, Necap1, Mrpl10, Lrrc46, Kansl2, Herpud1, Gatb, Eif1, Det1, Ckap2, Cdc5l, Zfp882, Tesmin, Tbc1d19, St3gal1, Sdad1, Psen1, Pdss1,
Lrrfip1, Inip, Hes1, Gphn, Fbxw2, Edf1, Abtb1, Usf1, Ubr7, Dynlt2b, Taf10, Rpl22l1, Pim3, Mrps23, H4c4, Gtf3c3, Gon7, Gm20604, Frg2f1, Foxj3, Ermp1, Eif2b3, Dut, Dennd6a, Cfl1,
Cast, Ate1, Tspan4, Tia1, Snrpd3, Slc25a22, Sh2b1, Sfpq, Polr2l, Gucd1, Dennd4b, Dbr1, Ccnl1, Actr3, Tbrg4, Taok2, Snapin, Slc35e2, Rps3, Rft1, Rbm5, Ptma, Psmb2, Nup205, Ndufa12,
Mysm1, Fbxl18, Etnk1, Dus2, Ddx28, Chchd1, Tpm1, Snx12, Psma6, Nfyc, Mtmr14, Max, Gas1, Zcchc4, Ubn2, Ube2m, Them6, Shb, Por, Nf1, Ldha, Hagh, Fahd1, Exosc10, Dhx16,
Zkscan6, Zdhhc1, Trnt1, Tmbim4, Smu1, Scarb2, Scai, Rbm28, Pop7, Nup50, Mrpl40, Ltv1, Hira, Gorasp2, Gins2, Deptor, Vmp1, Uggt2, Stxbp4, Slc25a24, Serf2, Sash1, Ptrh2, Pip4p2, Nsun3,
Noc4l, Nipsnap3b, Lonp1, Kctd9, Gmps, Fignl1, Eps15, Ddx51, Cox11, Cdca2, Cdc42bpb, Catsperd, Abcd3, Topors, Tmem222, Tzmp1, Rttn, Rrp8, Rbm45, Ranbp6, Ran, Phykpl, Ndufs2, Myo10, Mthfr
